Organism: Mus musculus
Source: Alliance of Genome Resources disease annotations
Evidence codes: IEA electronic annotation

Associated genes (1):
- Tgfb2 (transforming growth factor, beta 2): implicated via orthology, IEA based on TGFB2 (Hsa)

Disease: Camurati-Engelmann disease 2
An osteosclerosis characterized by progressive diaphyseal dysplasia, associated with a waddling gait, muscle weakness, and severe leg pain that has material basis in heterozygous mutation in the TGFB2 gene on chromosome 1q41.
Identifier: DOID:0061230
Synonyms: CAEND2; Camurati-Engelmann disease, type 2; Camurati-Engelmann disease, type II; progressive diaphyseal dysplasia with striations of the bones
Parent terms: is a autosomal dominant disease; is a Camurati-Engelmann disease
